Organism: Homo sapiens
Source: miEAA, NPInter mature

microRNAs (135):
hsa-miR-10a-3p, hsa-miR-10b-3p, hsa-miR-1225-3p, hsa-miR-1236-3p, hsa-miR-1245a, hsa-miR-1252-5p, hsa-miR-1256, hsa-miR-1257, hsa-miR-1266-5p, hsa-miR-1270, hsa-miR-1271-5p, hsa-miR-1279, hsa-miR-1285-3p, hsa-miR-1302, hsa-miR-1305, hsa-miR-140-3p, hsa-miR-141-3p, hsa-miR-145-3p, hsa-miR-146b-3p, hsa-miR-149-3p, hsa-miR-181a-3p, hsa-miR-182-3p, hsa-miR-188-3p, hsa-miR-1908-5p, hsa-miR-1912-3p,
hsa-miR-194-5p, hsa-miR-204-5p, hsa-miR-205-3p, hsa-miR-20a-3p, hsa-miR-211-5p, hsa-miR-2115-3p, hsa-miR-218-1-3p, hsa-miR-219a-1-3p, hsa-miR-22-3p, hsa-miR-2276-3p, hsa-miR-25-3p, hsa-miR-29a-3p, hsa-miR-302b-3p, hsa-miR-302c-3p, hsa-miR-302d-3p, hsa-miR-30c-1-3p, hsa-miR-30c-2-3p, hsa-miR-31-3p, hsa-miR-3121-3p, hsa-miR-3126-3p, hsa-miR-3127-5p, hsa-miR-3128, hsa-miR-3145-3p, hsa-miR-3148, hsa-miR-3156-5p,
hsa-miR-3161, hsa-miR-32-3p, hsa-miR-320b, hsa-miR-335-3p, hsa-miR-339-3p, hsa-miR-33a-3p, hsa-miR-33b-3p, hsa-miR-34a-3p, hsa-miR-34b-3p, hsa-miR-34c-3p, hsa-miR-363-3p, hsa-miR-365a-3p, hsa-miR-365b-3p, hsa-miR-367-3p, hsa-miR-373-3p, hsa-miR-374a-3p, hsa-miR-376b-3p, hsa-miR-376c-3p, hsa-miR-410-3p, hsa-miR-425-3p, hsa-miR-4257, hsa-miR-4269, hsa-miR-4270, hsa-miR-4276, hsa-miR-4282,
hsa-miR-4287, hsa-miR-4289, hsa-miR-4298, hsa-miR-4305, hsa-miR-449a, hsa-miR-449b-3p, hsa-miR-455-3p, hsa-miR-488-3p, hsa-miR-490-3p, hsa-miR-491-3p, hsa-miR-495-3p, hsa-miR-497-3p, hsa-miR-499a-3p, hsa-miR-505-3p, hsa-miR-508-3p, hsa-miR-511-5p, hsa-miR-513b-5p, hsa-miR-518a-3p, hsa-miR-519e-3p, hsa-miR-520a-3p, hsa-miR-520d-3p, hsa-miR-524-3p, hsa-miR-525-3p, hsa-miR-527, hsa-miR-542-3p,
hsa-miR-548c-3p, hsa-miR-548k, hsa-miR-548n, hsa-miR-548x-3p, hsa-miR-561-3p, hsa-miR-571, hsa-miR-579-3p, hsa-miR-586, hsa-miR-587, hsa-miR-605-5p, hsa-miR-612, hsa-miR-616-3p, hsa-miR-620, hsa-miR-628-3p, hsa-miR-629-3p, hsa-miR-641, hsa-miR-643, hsa-miR-646, hsa-miR-656-3p, hsa-miR-660-5p, hsa-miR-663a, hsa-miR-670-3p, hsa-miR-671-3p, hsa-miR-7-1-3p, hsa-miR-7-2-3p,
hsa-miR-759, hsa-miR-874-3p, hsa-miR-875-3p, hsa-miR-885-3p, hsa-miR-891b, hsa-miR-921, hsa-miR-92a-1-5p, hsa-miR-92b-3p, hsa-miR-944, hsa-miR-96-3p

microRNA set: SATB2
